# TEK (TEK receptor tyrosine kinase)

Organism: Homo sapiens
Source: KEA3, PhosD.All library
Content: substrates predicted by PhosD

Predicted substrates (8):
TIE1, PTPRG, PTPRK, PTPRB, TEK, PTPRO, PTPRJ, MAPK3
